Organism: Mus musculus
Source: singleCellBase
Tissue: Kidney

Markers, PMID 31689386 (2):
Aqp1 Sptssb

Cell type: Thin limb of loop of henle cells, Kidney
Papers: Single-Cell Profiling Reveals Sex, Lineage, and Regional Diversity in the Mouse Kidney
